Organism: Saccharomyces cerevisiae S288C
Source: Gene Ontology annotations
Aspect: molecular function
Evidence codes: IDA direct assay; IMP mutant phenotype

Genes annotated directly (10):
- CCZ1 (Ccz1p): enables, IDA PMID:24413168
- CDC10 (septin CDC10): enables, IDA PMID:12665577
- CDC11 (septin CDC11): enables, IDA PMID:12665577; IMP PMID:12665577
- CDC12 (septin CDC12): enables, IDA PMID:12665577
- CDC3 (septin CDC3): enables, IDA PMID:12665577
- HSV2 (phosphatidylinositol-3,5-bisphosphate binding protein HSV2): enables, IDA PMID:22704557
- MON1 (guanine nucleotide exchange factor MON1): enables, IDA PMID:24413168
- OSH6 (oxysterol-binding protein OSH6): enables, IDA PMID:16156791
- RGD1 (GTPase-activating protein RGD1): enables, IDA PMID:18845541; IMP PMID:18845541
- TFB1 (TFIIH/NER complex subunit TFB1): enables, IDA PMID:15909982

GO term: phosphatidylinositol-5-phosphate binding
Binding to phosphatidylinositol-5-phosphate, a derivative of phosphatidylinositol in which the inositol ring is phosphorylated at the 5' position.
Identifier: GO:0010314
Parent terms: is a anion binding; is a phosphatidylinositol phosphate binding
